Organism: Homo sapiens
Source: miEAA, NPInter precursor

microRNAs (1):
hsa-mir-6766

microRNA set: AC006129.2
